Disease: pancreatic hypoplasia-diabetes-congenital heart disease syndrome
Species: Mus musculus
Database: Alliance of Genome Resources disease annotations
Description: A syndrome characterized by partial pancreatic agenesis, diabetes mellitus, and heart anomalies that has material basis in heterozygous mutation in GATA6 on chromosome 18q11.2.
Identifier: DOID:0111733
Synonyms: congenital pancreatic hypoplasia with diabetes mellitus and congenital heart disease; GATA6-RELATED CONGENITAL HEART DISEASE WITH OR WITHOUT PANCREATIC AGENESIS OR NEONATAL DIABETES; HDCA; heart defects, congenital, and other congenital anomalies; PACHD; pancreatic agenesis and congenital heart defects
Parent terms: is a autosomal dominant disease; is a pancreatic agenesis; is a congenital heart disease; is a syndrome; is a diabetes mellitus
Evidence codes: IEA electronic annotation

Associated genes (1):
- Gata6 (GATA binding protein 6): implicated via orthology, IEA based on GATA6 (Hsa)
